Organism: Homo sapiens
Source: Harmonizome dataset GWAS Catalog SNP-Phenotype Associations
Set type: phenotype
Association: gene-phenotype associations by manual GWAS curation
Measurement: genetic association by data aggregation from genome-wide association and other genetic association studies

Genes (61):
LDLR, CELSR2, APOC1, APOB, DOCK7, SUGP1, HMGCR, ABCG8, ZPR1, ABCA1, LOC102724766, GCKR, TIMD4, PCSK9, FADS1, LOC157273, HNF4A, SLC22A1, HLA-DRA, TOMM40, ZHX3, HNF1A, FUT2, DNAH11, TOP1,
GPAM, MYLIP, ZNF101, NPC1L1, ST3GAL4, LINC01132, TTC39B, RAB3GAP1, MTARC1, HFE, ABCB11, MACO1, SPTY2D1, VIM-AS1, FER1L4, DOK7, FRK, FADS2, CHLSN, CETP, VLDLR, PLEC, CSNK1G3, PHC1, FAM117B,
RAF1, ASAP3, MARCHF8, PHLDB1, EFCAB13, PPARA, CMTM6, TRPS1, EVI5, PXK, TOM1

Gene set: Cholesterol, total
A total cholesterol measurement is the quantification of cholesterol in blood, total cholesterol is defined as the sum of HDL, LDL, and VLDL. (Experimental Factor Ontology, EFO_0004574)
Link: https://www.ebi.ac.uk/gwas/search?query=Cholesterol, total
